# Narcolepsy-Cataplexy Syndrome

Organism: Homo sapiens
Source: Harmonizome dataset DisGeNET Gene-Disease Associations
Set type: disease
Association: gene-disease associations curated from genetic association studies
Measurement: genetic association by data aggregation from genome-wide association and other genetic association studies

Genes (30):
- ACHE (acetylcholinesterase (Yt blood group))
- CD59 (CD59 molecule (CD59 blood group))
- CHAT (choline O-acetyltransferase)
- CHKB (choline kinase beta)
- CPT1B (carnitine palmitoyltransferase 1B)
- CTSH (cathepsin H)
- FRS2 (fibroblast growth factor receptor substrate 2)
- GNAO1 (G protein subunit alpha o1)
- HCRT (hypocretin neuropeptide precursor)
- HCRTR1 (hypocretin receptor 1)
- HCRTR2 (hypocretin receptor 2)
- HLA-DQB1 (major histocompatibility complex, class II, DQ beta 1)
- HLA-DQB2 (major histocompatibility complex, class II, DQ beta 2)
- HLA-DRB1 (major histocompatibility complex, class II, DR beta 1)
- LEP (leptin)
- MOG (myelin oligodendrocyte glycoprotein)
- P2RY11 (purinergic receptor P2Y11)
- PENK (proenkephalin)
- PSG5 (pregnancy specific beta-1-glycoprotein 5)
- REM1 (RRAD and GEM like GTPase 1)
- SLC18A3 (solute carrier family 18 member A3)
- SLC5A7 (solute carrier family 5 member 7)
- SNTA1 (syntrophin alpha 1)
- SOCS2 (suppressor of cytokine signaling 2)
- TAC1 (tachykinin precursor 1)
- TNFSF4 (TNF superfamily member 4)
- TRA (T cell receptor alpha locus)
- TRH (thyrotropin releasing hormone)
- UBXN2B (UBX domain protein 2B)
- ZNF365 (zinc finger protein 365)

Link: https://www.disgenet.org/browser/0/1/0/C0751362
